Transcription factor: NKX2-4 (NK2 homeobox 4)
Species: Homo sapiens
Database: ChEA3 tissue library, pancreas
Content: genes co-expressed with the factor in samples of this tissue

Co-expressed genes (300):
CDH4, KLRG2, BNC1, PAGE3, UPP1, GPCPD1, SERPINB5, SPMIP9, RP11-1217F2.1, EQTN, RP11-885L14.1, DSG3, LAMA3, KRT16P5, AREG, LGALS7, EPGN, PKP1, FAM25A, RP11-742D12.1, IL1A, KPLCE, KRT16P4, LAMC2, OTOP2,
KLHL35, LAMB3, GSDME, HSPA5, DSC3, POU4F1, RP11-1100L3.4, RP11-467I20.3, CCBE1, TRIB3, FOXG1, GRAMD2A, RNF225, TMOD3, RP11-417L14.1, ZBED2, HES2, HMGN1P3, SERPINB2, ATP5MC1P6, IRF6, SLC6A2, PHACTR3, CAPN14, TNFAIP3,
ATP12A, CTB-60B18.23, CYCSP49, SUN3, CSTA, SLC25A6P1, RP11-137D19.1, RP3-455J7.3, AC005094.2, KCNG1, FLNB, OR10S1, ARHGEF4, SOX15, BTG3P1, AC103563.3, RNASE7, GRHL3, RP11-448N11.2, HNRNPA1P32, SLC6A11, RP6-43L17.2, RP11-5N19.3, RP3-334F4.2, SLC6A15,
OSBP2, RP11-712C7.2, CYCSP26, NPC1, CLCN6, KRT18P50, RP4-777G9.1, RPL12P34, SLC22A1, AC060834.2, SMC1B, HMGCS1, RP11-700P18.1, RP11-325P15.1, RP11-141P6.1, CYP27B1, OR2T33, RHOD, NR2E3, EEF1A1P26, TOP1, PLD5, RPL18P11, RPL4P2, THBD,
RPS8P10, RP11-334L9.1, OR2T32P, GPR62, ASB1, MBOAT2, RP11-589C21.1, STEAP1B, FBN2, RP11-1033H12.3, STARD4, RP11-501H19.2, NLRP3P1, SCDP1, PI4K2A, ACSL3, TAFA3, CT62, INTS4P2, EEF1A1P34, RP11-263K19.8, SHC1P1, RP11-161N3.3, RP4-800G7.3, SPATS2,
LVRN, DSTNP4, RP11-569G9.7, RP11-274B18.3, UBE2V1P8, GADD45A, RP11-378J18.10, RP11-534L6.3, OR2AK2, NECTIN1, NEFHP1, KRT18P9, FHL1, CAMSAP2, MBD1, MED15P6, ZIC1, FSCN1P1, VPS4B, GJB3, EVC2, ACTG1P23, EEF1G, PDCD1LG2, RPS27P26,
HNRNPA1P58, SLC25A5P9, CTD-2063L20.1, OSBPL2, LIPG, RP11-846F4.11, AC104308.2, RPL12P41, AC004911.2, RP11-507E23.1, SESN2, AC092570.3, SLC2A9, OR7E103P, SASH1, RPL12P2, HTR7, MC5R, RPL34P18, ILF2P2, EEF1A1P36, NEFH, RP11-471B18.1, AC098831.4, TPMTP3,
NF1P4, RPL23AP27, RPL22P22, RPL12P19, EEF1GP8, EGFR, PTPRZ1, RPL5P31, APBB2, SLC20A2, EVC, MED8, KRT18P45, RPL35P4, RP11-553P9.1, CTD-2583A14.9, RPL23AP54, EIF4BP3, AMTN, RAB38, PRKAB2, NBEAP1, SP9, CXADRP1, NEDD4L,
AGAP14P, RASIP1, GPR87, DIS3, YBX1P2, KRT18P67, WASF4P, RPS4XP7, E2F7, RFPL4AP1, PRCD, ARHGAP40, RPL18AP14, DOCK4, TM4SF19, SURF6P1, HOXA7, DSE, AC092570.4, EEF1A1P28, AFAP1L1, HOXA9, C1orf74, DUSP7, ARK2C,
STAG3, RP11-478C6.5, PDIA4, TEX19, TMEM167AP1, PDCD6, RPS2P2, JMJD7, PORCN, RP1-6P5.2, RPS24P8, RP11-261C10.7, TBC1D14, IFNK, GLTP, RP11-810P12.1, SERPINB7, RP11-475C16.1, RTTN, RP11-564A8.4, MYCL, NOS2P3, ANXA2P3, C7orf57, MAJIN,
RP11-104D3.2, POLR3D, RPL4, RP11-507K13.4, IGHV1OR15-6, AHCYP4, RPS15AP32, IL18, CRYBG2, GATA3, AC010677.5, SSX8P, AARS1, CTD-2345H1.1, JMJD7-PLA2G4B, GZF1, MT1P3, CTD-2233C11.3, CH17-12M21.1, COBLL1, YARS1, ZNF550, VDAC1P9, FOXE1, ZYG11A,
RPS6P16, EEF1A1P32, AC226119.4, RPS2P5, SEC23IP, IRGC, SMCP, PTGES, EEF1A1P33, DPP3P2, CDH3, RNF212, GJB5, RPL17P12, PCDH8P1, RPL36AP26, TMEM40, RPS4XP14, RP11-51L5.1, CTD-2311A18.1, GOLGA2P1, DUSP5, PHB2P1, FAM25C, KB-1683C8.1
